microRNA set: GGCAGAC
Species: Gallus gallus
Database: miEAA, miRBase Seed family mature

microRNAs (1):
gga-miR-3529
